ESR1 (estrogen receptor 1) (part 6 of 6)
Homo sapiens, TFLink, small- and large-scale evidence

Targets, continued:
PTPRS, AP2A2, PCDH17, COX16, TRAJ9, NFYB, DLX2, USP11, AANAT, AMMECR1, MTERF3, PRPH2, CXCL2, PNISR, ZNF169, ADAMTS10, ZDHHC13, CAMKMT, CPLANE1, FGF19, PADI4, C7, OR10G9, PON3, RASGRP3,
KCNV1, B3GAT1, HOXB7, FDXACB1, NEK3, CXCR5, TTC23, PRDM10, ZNF589, ACTN2, SDHAF2, INHBA, TOMM40L, DSCR4, JAK1, CBX4, EIF2AK3, LCN12, CDT1, CASK, PNMA8A, CHRNA3, EFCAB10, KIT, IGHD6-13,
FAHD2B, PCSK1, GRIN3A, EFHB, CALHM5, EVC2, MECP2, MRPS12, ECM1, PHACTR1, FOXA2, STX3, MZT2A, FASTKD3, PPP1R2C, CDKL4, TM7SF3, NXF5, MKRN3, MT-ATP8, RPS6KA4, CFAP47, CD9, C1orf162, SLC25A37,
HOMER3, HTR1F, TTBK2, AP4B1, BTNL3, SLC35A2, HEMK1, BEGAIN, SARS2, SLFN12L, ZNF629, EIF3I, MARVELD2, CCN6, TRPS1, ILDR2, PTGIR, TAS2R40, RETN, OR5B12, ZNF770, RARB, ZNF280C, SMNDC1, MSX1,
DNAJC8, UMOD, MROH8, SHMT2, ATOSB, H2BC4, RIMKLB, KCTD16, LRRC37A3, STBD1, TK2, PTGER2, FRG2C, PTP4A3, TMEM98, RNF175, PRELID3B, RPRD1A, TDRKH, TAS2R9, ATG7, MLLT1, SEPTIN6, DNAJA3, LRBA,
DMD, IGHV3-11, LNPEP, ALG10B, TRAJ36, ANO9, PRAMEF12, PLAUR, ZNF706, BCL2L14, EIF4EBP1, MEOX1, LILRB5, APOLD1, VPS13C, BBX, CFAP61, TACC3, MED6, PRSS51, STAT2, ALPK1, DDX21, HCRT, PLCZ1,
TLCD1, HAVCR2, PNPLA1, LRRC8E, C6orf118, DDIT4, MMEL1, INSYN2A, EBAG9, CCDC92, TAS2R38, KCNJ6, TRPM5, SUN2, DEDD2, ZNF506, MTG2, ARPP21, PCP2, ATG16L1, HMBS, LHFPL3, MPC1, ACSS2, MUC21,
ABHD16A, CDH5, RNF19B, VEGFC, FH, KCNK15, F10, PTGFR, DHPS, SAMD9L, MTCH1, KRT33A, TBC1D25, LRRC3B, TIPE2, SLC26A10P, OXNAD1, MAP4K3, MRPL50, GPA33, WNT7A, PAK2, SIAE, GADD45G, THBD,
SLC7A2, ZDBF2, KIF21B, SPG11, PRDM1, TRIM17, SP2, YDJC, LOC440313, ADH1B, ABHD2, KLHL3, SERGEF, PTH2, GABRB2, RER1, WDR59, MAD2L1, CCDC180, ANAPC1, BTRC, HAPLN1, ZNF428, GHRH, ADRA1D,
ZNF446, MYCBPAP, KLHL26, BRME1, REV1, MDGA2, TRAJ18, TMEM72, CDCA5, CDR2, PCDH9, AFDN, ZNF852, GARIN4, LSM10, DNTT, FPGS, STK3, MROH2A, APOC4, UTP18, PHKA1, UNC5D, FZD6, DFFA,
ZNF791, KIN, ZNF665, SMC2, SULF1, AJUBA, KALRN, C19orf84, HS2ST1, HMSD, DDB1, PIGB, ZNF3, NETO2, THAP4, IGLV2-33, FOXN4, TMEM170B, CASD1, MYOCOS, KANK1, DNPH1, DRC10, NCAPG, KLHL18,
MTRF1L, RTKN2, MGAT4C, FANCE, BBS1, ZNF165, ATPAF1, DIAPH1, PTGFRN, RASAL1, DSCAM, DRD3, TJP2, LILRA4, POLR3E, TEK, ZNF691, POLB, CCL4L1, STK35, FIP1L1, CFAP184, AP1B1, KDELR2, ZNF512,
ADCY7, SLC60A2, ZNF449, PTPRT, DNM3, EDEM1, GLYATL3, CAMK2N1, SIRT2, IL19, CNPY4, LMLN, PHOX2A, MGAT2, SLC12A1, TLCD3A, SVOP, CFAP299, ARL6IP6, RNF152, OR6C75, NRP1, H2BC18, YIPF2, ALDH1A1,
GALNT10, PSIP1, METRN, NETO1, TIMMDC1, VSNL1, NT5E, GLS, GOLPH3, GPR25, NDUFAF7, ZNF557, SHISA4, ANKRD46, IGHMBP2, ALDOA, DNAJC16, HSD17B3, TCTN3, OXSM, ERGIC1, AGBL5, XRN1, RETSAT, EML5,
GID4, KIAA1958, PPP1R3C, SNAPC1, ASB11, TMEM150B, GNAT2, PLD1, SCAF8, THSD7B, RMND5A, BNIP2, GPRASP2, APOM, JRK, ABHD12, MAFB, CABLES2, CERCAM, SLC29A4, FAM131B, ASIC4, DNA2, RNASE4, ADCY5,
TPRN, XPO1, FCHO2, PARD6G, SGMS2, CLDN9, OASL, KDM4F, TMEM229A, GPR84, CPNE8, STRA6, GALP, ATP8B1, MYLK4, TESMIN, MOGAT1, AP1M1, PTRH2, ARHGEF38, CHD6, ALG3, SPAG9, KIF14, PPP1R15B,
RNF149, ADTRP, SIGLEC1, AHNAK2, FAM107B, SNAPC3, PPA1, NPTXR, AGPAT3, TYW5, ATF2, SEMA6C, ANKRD24, PRDM5, TRPC3, ASTN2, NEUROD6, PTCHD4, SLC12A9, ROBO4, SERTAD4, KRR1, SKIC3, BNC2, SET,
PRRG3, CCDC141, ARHGAP25, SPATA20, JAK3, CLUL1, TCHH, NDUFA12, CD55, VPS4A, ITGA5, CAMTA1, CYP2A13, HDAC6, KCNJ3, TNFRSF1A, ZNF780B, FAM193A, PWWP2A, PHLDA1, IDO2, PDF, EIF2S1, ABCC6, SLC25A14,
CCDC71, DMRTA2, MSC, ARMS2, GPR161, HAPLN4, QSOX1, LRATD2, TAX1BP1, DTD1, TTYH2, CR2, KRTAP19-4, PALB2, SPATA6L, FER, ZFPL1, ADAP2, GLB1L3, KAZN, DHRS7B, ACTL6B, IGHV3-35, IRGC, ENPP3,
CXCL10, TRBV6-2, CARD10, FAM180B, ZNF687, IFT57, ELF2, PSMB3, EHD3, GABRR1, ARSJ, HSPBP1, DHCR7, OVOL2, STEAP1, DNMT3A, KRTAP1-4, GDNF, TULP4, ATP5MC3, RHOA, COL6A6, VTN, NSMCE3, UNC5C,
ADAMTS12, KRTAP12-2, KCTD6, GMPR, LRATD1, BMP6, ELP3, TRBV15, NPHP1, MMP20, COX7A2, ACVR2B, PFKL, IL1R1, ZBTB8A, ERF, GPR137, TRPV3, EMC10, SCNN1G, NUDT12, SHISA9, COL2A1, ASH2L, MTMR1,
MAP3K7, VIL1, NEK8, ZNF391, RPS14, RTEL1, FAM167B, GYG2, DCAF16, PROCA1, PRDM16, LHFPL1, SRPK2, ANKRD18A, OR52N1, PVR, MMAA, LOC100509620, MLLT11, TP53RK, HARS2, ABCE1, TPD52L2, IRF6, LYN,
NAA50, MRRF, TCF4, MAB21L3, DNAJC25, PROCR, PLEKHS1, ZNF268, VAMP8, F5, OR13C8, KDM3B, BORCS5, TRGV2, TUT4, EFEMP2, DBX1, RELL2, MB21D2, ALG5, POFUT4, EIF5A2, GCC2, PLA2G2D, LGR4,
AIFM2, KTI12, FAM76A, LINC02218, NLGN3, IQCF3, ART5, ZNF280D, ADAMTS5, CAMK2B, RHOBTB1, GFUS, SLC35B3, SF3A2, DTX3, TRAIP, LYSMD4, CTRL, CNIH4, CYP4F2, ZNF85, TMC7, PPP2CA, ACTR6, CENPC,
SAMD9, RNF114, CYP4F3, ITPRID2, CNTN5, VAMP5, BTF3L4, IGKV2-30, CACNA1G, SCN4B, CARMIL2, PTGR1, AMDHD2, AP1AR, TRIM6-TRIM34, CPT1C, TAPT1, LCE3D, EID2, TPP1, EYA4, TTC13, PALM3, ATP5PO, NCBP2L,
RNF151, UQCRQ, ATP2A2, PODXL2, ICAM2, KRTAP19-7, PSORS1C2, DSG2, TNFSF13B, ZNF326, FNBP1L, A2ML1, ARSG, TSPYL1, CDKN1C, BLTP1, NPAS2, ZBED11, IGHM, PLCB2, SLC25A45, RFTN1, YY1, KTN1, IGHV2-26,
EIF5, SPR, CNBD1, STOML3, PRSS8, METTL3, NPY1R, PANK2, IL18RAP, ZBTB17, SHH, METTL25, IFIT5, SOHLH1, GALR2, ZNF485, RSAD2, CCNE1, GSC2, CLUH, CETP, ETV5, TATDN2, MARK4, CAPN10,
KCTD1, SGCA, IGLV3-10, NUP85, CDH13, OTOA, GRPEL1, C1QL2, DGUOK, FKBP7, TOP2B, FIGNL1, DOLPP1, CLECL1, RPS6KA1, TYMS, SCN10A, CLRN1, PARVA, PBLD, CORO7, NEU3, SLC22A31, OR10G7, CEP55,
FGD2, ZZZ3, HINT1, MAN2B2, BAK1, SP140L, MYO15B, OPA3, ZNF226, RNF31, FAM171A1, LRRC15, LDHAL6B, ANO5, MARCHF2, TOPBP1, TTLL8, PRDX6, CYS1, P3H2, LTBP3, EPHB4, PRDM12, ST14, IER3IP1,
GRB14, ZNF789, PDE3B, ANKRA2, FXYD6, PPP1R2B, TMED1, NUAK2, FBXO33, TMSB10, ACAA2, KCNH7, PRSS41, ZNF711, ZNF282, RASSF8, CCDC9B, REEP1, TC2N, CANX, PGM2, QRICH2, TTI2, NUDCD1, APC2,
GATA2, LNX2, VIRMA, GJA9, AK7, MLN, EHD2, DCUN1D3, NAGLU, P2RY1, APOB, EEF1AKMT4-ECE2, RASSF2, PCSK2, ZNF45, PHRF1, ATXN2, STC1, RNF123, CTHRC1, ARHGAP28, CDC42, SETD2, SMIM24, SLC16A7,
MDFIC, ACACB, ZNF287, KRT9, SMARCA4, ESPN, CAPZA2, BTBD2, NME3, FNDC3B, MYOZ2, ZNF200, TRBV7-1, STK38L, USP41P, CDC6, NHSL2, MFAP4, TMEM132C, NCALD, TBC1D20, LTA, SAP25, CT83, PHYHIPL,
NPHS2, PPIG, TTLL7, ALK, TEX101, TAS2R30, OR2L2, SLC17A4, MAGEF1, CAV2, TTN, REG1A, KLHL6, ATP5F1D, C1orf122, SCCPDH, SMYD2, CACNG6, CNTNAP5, IGLV3-25, ANKRD36B, AMIGO3, SLC7A8, DHX33, LIG1,
CDH2, PCSK5, BIVM-ERCC5, NODAL, LCP1, REEP6, NCAPD2, ZNF436, OR2A5, PTPDC1, DBR1, VSX2, RASIP1, ESD, CYP2C8, OPA1, TMEM8B, TRGJP, PRSS56, EMG1, RRBP1, PIK3CD, BCAN, CLYBL, IFITM3,
GNG5, HABP4, TET3, PDZK1, CRACR2B, GPRC5D, C22orf42, INPP5J, SSH3, ATP4B, PNMA1, PIK3AP1, HLA-DPA1, KLHL38, UBE2Q1, MCMDC2, RAB4B, INTS6, ACP5, ANKRD2, MDFIC2, C17orf67, CFAP20, KIAA0319L, PHF20L1,
MARCOL, MGST1, UGGT1, TKTL2, RAB32, DCTPP1, OBSCN, BDP1, NMRK2, SCN1A, TIAM2, DSE, NAPB, ACOT13, TFE3, TMEM165, ZNF699, CARNMT1, KRTAP10-4, ACP7, KRTAP9-1, ZMAT3, ZNF74, KLRC4-KLRK1, TRIOBP,
CELA1, CDK5RAP1, UCKL1, BORA, PRR5L, TULP2, MED24, FLOT2, SENP5, KCNC1, RBBP8NL, ACE2, OTULIN, MEST, TRIB3, LITAF, GARIN2, CPT1B, IL17RC, ZNF644, COMT, KCNA2, LRRN4, SOX6, CLEC2A,
AGXT, FAM107A, OR6A2, DEPDC1B, CBY1, ABR, FDXR, MRPL18, LZTS2, ELOVL4, IGFBPL1, AHCYL2, RUBCN, MAP2, RSPH10B2, TARS2, CEP126, PTPA, SIX2, PSORS1C1, BAIAP2, FCHO1, NOP14, CPLX3, AZU1,
HAL, SPATA22, ST3GAL1, NLRP11, PPT1, MYO16, FAM240B, RASA2, EFNA5, SIRAL1, RAI1, PNP, FPR1, TRIL, NOP56, GSTM2, MT-ND2, PPP1R12B, STK16, GBP2, ILKAP, PCDHA1, WRAP53, GCH1, LY6E,
UBE2F-SCLY, EXOC4, PCYOX1L, SPICE1, THRB, AASDH, NPPB, SYT17, CCDC54, PTRHD1, TMIE, SLC46A2, CSF1, PDZRN4, LRFN5, OIP5, UPK3B, LAMB3, SLC43A1, DRD2, MICOS10-NBL1, DDX60L, PRG3, GRB10, FBXO40,
RANBP6, OR5AR1, HAUS8, EPDR1, TRAJ39, CHN2, PEBP4, TAF1C, CUL7, APOH, HIF1A, C2CD4D, EEF1D, RSL24D1, CST11, ADGRE3, PCBP4, EDNRB, IVNS1ABP, HDAC5, PPFIBP2, RSPRY1, TLR1, ALPG, SCX,
HEXD, ZNF567, INTS5, ADCK5, IFNLR1, CD1E, GALNT12, MAGEB4, ADAMTSL2, ID2, OR52K1, AMELX, TIMM21, KCNH3, SLC22A8, GID8, STEAP2, SPATA18, OR14K1, CASP8, STMN3, GLIS3, MEGF11, CHRNA1, MARCHF8,
PHF3, SLC38A12, BASP1, TMEM140, TMEM255B, PCMTD1, NLRP12, RAB3IL1, CRLF2, ZNF212, CD164L2, PIH1D1, ADAD2, TEKTIP1, GDE1, RFX7, MAGT1, GRAMD1A, PNMT, INTS10, ZMYM1, DUSP2, CARMIL3, FAAP100, RNF224,
CHD9, TRBV19, TMEM266, ZNF865, LMAN2L, FAU, PPP2R2A, GALT, STAR, SARNP, IGF2R, GPRC5B, OXR1, AHSP, FKSG54, DPAGT1, OR3A3, WNT9B, ZNF639, EVL, TINCR, ZNF429, SCNN1B, ANKRD62, SCRN3,
CKAP4, MGAT4D, OAS3, AVL9, MARCHF10, TMEM214, GTF2H2C, CDH19, LRPAP1, ZACN, DOCK4, ACOT8, TFAP2B, RFLNB, TPRA1, OR1L6, AGBL2, RCAN1, ENPP5, SLC24A3, CA12, EPS8, PAFAH2, DPYSL4, SPACA4,
ZNF217, DNAH14, ZC3H7A, NCR2, EVA1C, IL4R, TSHZ1, E2F2, SHISA7, TRBV27, SRF, ATP6V1C1, TAF10, ENKD1, ETAA1, FER1L6, RPS13, CIMIP6, AHSA2P, C12orf56, OLFML2A, PTPN21, ZPR1, NOTCH1, HLA-B,
UFL1, VCPIP1, ATP6V1B2, TMEM39A, HCCS, UGT2B7, KISS1, HOXA3, SLFN13, FAM174C, VSIR, PDXDC1, TOM1L2, DPEP1, ARFIP2, PDSS2, EIF3E, EI24, ASCL1, LPIN1, RIPOR2, THOC6, DLST, RSL1D1, OR13C3,
CXADR, CCDC9, WAC, RABEP1, LY6G6F, ZDHHC21, PLEKHG5, PDE5A, CCT2, ZNF17, PGLYRP2, TUBA8, CENPM, STRIP2, TMEM41B, KPNA5, CD300A, RAD21L1, RFX8, S100B, CREBRF, MIPOL1, THUMPD2, HOXA6, LIMK1,
CEP95, SLC25A10, STN1, DOP1A, OR10V1, BCAR1, ECM2, NINL, ABCC9, DIP2A, ANXA4, CES3, FEM1C, NFKBIZ, EED, FDCSP, OR4X1, HTR1E, IGHA2, LDB3, HECW1, CENPX, CXCL13, DMAC1, HCLS1,
SYNE4, TTLL11, SLC5A10, ZBTB9, RAPGEF6, LAYN, RTN4, INPP5F, CNTN3, HEPHL1, ARHGAP1, POC1B-GALNT4, KLF16, AGMAT, SNRPG, SLC2A5, MMRN1, VSIG4, FAM114A2, FANK1, HROB, SLC67A1-AS, KY, COL8A2, SNX30,
CLDN5, SLC6A15, TRIM28, USP12, ADCYAP1R1, RBM12, EXOC1, CDKN1B, FBXL19, ELMOD3, STXBP3, AURKA, TAFAZZIN, NPS, IBA57, PTPN3, OPALIN, SHB, YJU2B, MANEA, ZNF471, CSNK1G3, TMEM119, PGAM1, CCL3,
ADAMTSL1, WRAP73, LUC7L, PIERCE1, LILRA1, CEP104, CYTH3, NDRG2, ADIRF, IGKV3-20, ZNRF3, RICTOR, OGG1, CYP2D7, MNMIP1, ELOF1, UBA3, RAE1, HAAO, MSRA, SMURF1, SERPINA10, MCM7, FABP12, LTB,
ACER3, KCTD17, NTN5, SPEM2, TRAV29DV5, OCRL, MYBBP1A, KLRG1, SOCS4, LRRTM4, TAF7L, POLR3G, ENTPD3, PEX16, P2RX5, OR4Q2, NDC80, SNRNP48, CBX5, CNBD2, ZNF624, LY6G6E, RAB5B, DISP2, HMBOX1,
RPS17, LCE5A, IDS, MYH13, H3C1, PRR4, ERLIN2, INS, DGKB, FAM89B, SMCR8, ADAM33, NEFH, PCDHGA6, AJAP1, SRCAP, PTPN1, TMEM9B, RAB6A, CPNE5, OBSL1, PPAT, POLR2H, DUSP22, RNF126,
MTMR2, RCC1L, ACADVL, PLEC, CYP2A6, LMNTD1, PTPN18, WBP4, MDP1, DYDC1, IGHV3-16, PLA2G2A, MRPL1, RWDD2A, ADD2, LRRC3C, LEPROT, NFIA, VAPB, TM4SF18, FITM1, PRRX1, MAST3, IL21R, LOC100505841,
PIWIL1, SNRPD3, MGAM2, ZNF766, SCGB1D4, TJAP1, SAP18, ESRP2, TRAPPC2B, TNIP3, TBC1D9, SPECC1L, SH3RF3, ADK, IGKV6D-41, TTYH3, DHX58, ZDHHC4, AIPL1, TIMP1, SLC39A6, ZNF445, ZNF718, CTXND2, CD6,
SENP3-EIF4A1, IPMK, PCDHGB2, KIAA1549L, SLC25A27, GOT1, DDX59, SPAG6, GALNT9, SDHC, EIF2B3, MCF2L, LUZP1, GRB2, RBM24, MTM1, CKB, TOR1B, RHOC, MCC, LVRN, GPR108, YLPM1, FAM228B, WFDC5,
CKLF-CMTM1, CHCHD4, FFAR3, KAT14, TRMT112, CARS1, RSPH1, DENND3, MAN1C1, ZFP91-CNTF, CABYR, HENMT1, TPPP3, ALOX5, NOVA1, INPP4B, SCAMP2, NOVA2, CCSAP, TRIM75, MORN2, TRIM27, TBX1, CHRAC1, ZSCAN23,
TAS1R2, RPS27AP5, CCL5, CDIPT, PAGE1, IGLJ7, NPTX2, CLDN16, RMDN2, WDR81, IFFO1, CDS2, OR10G3, IDUA, FOLR3, TP53I3, TLDC2, HNRNPUL2, TENM4, CHDH, NADSYN1, COIL, DNASE1L2, STAT1, NMT1,
GIPC3, FAM185A, ADAMTS18, TYRP1, FYRD1, SLC30A8, MPHOSPH6, GRIK4, SOX17, ZBED10P, CCDC3, PCDHAC2, MYO15A, MRFAP1L1, RSPO4, FUT5, XPO6, SAMD13, RAB5C, ALAS1, B9D1, LRRC41, ZNF430, IGKV1OR2-108, RUBCNL,
RBMXL1, CLOCK, PROS1, MNX1, EXOC6, TNFAIP6, DEUP1, AMZ1, CERS5, RPP25L, SAMD4B, SMIM10, RP9, OR51E1, GNRHR, SNAPIN, TIMM23B, NIT1, CLIC4, ETNK1, ITPKA, CELSR1, EIF2S3B, RTL4, MIOX,
TMEM79, SPRED3, GPKOW, NPAS3, ZIK1, RGS10, BIRC5, PRR22, HMX1, MAOA, NPIPB8, MRPS25, CDCA3, ACADL, DRG2, EPB41L5, WBP2NL, KRTAP12-3, ELP5, SRP19, PSCA, MUC1, LRRC17, CYLC2, DICER1,
CYP2J2, VPS4B, LONRF1, PIWIL2, FEZF1, KIR2DL4, GPNMB, NXT2, TRPC6, MLST8, RANBP9, SLC38A10, EID2B, IFT140, LMO2, GCNT1, CSF3R, PCDH8, SETDB1, SLC33A1, TIMP2, PKP3, GZF1, ZFP57, COL25A1,
TRAJ38, ZFAND3, FSTL4, PRSS50, FOXF2, LRRC61, ERP44, C1QTNF3-AMACR, TRAF5, WNK2, CCNY, UNC13D, TRNAU1AP, PTPN20, MYL12A, PCDHA11, PNPLA3, IQCH, FYB2, MESD, TOB2, RTL8B, SMG6, LMNTD2, SYTL1,
UBTF, HAO2, KLHDC4, PTGER3, NCBP2AS2, COL28A1, ELK1, FGD4, CHRDL1, IL31RA, PSAT1, CLK3, ADIPOR1, TMEM179B, ADAM20, KLF8, GNRH1, CDIP1, SPDYE16, PRRG1, GTPBP8, BAIAP2L1, RAD23B, CIP2A, NXPE3,
KCNIP3, PODN, SYBU, SDCCAG8, CORO1A, TMEM213, C16orf46, NHSL3, NAA16, ZFYVE16, TTLL12, CRLF1, MAEA, EIF2B1, TAAR2, PANO1, MIS12, MAP9, ZNF879, GPD1L, LRIF1, PRAC1, MRPS17, DCAF5, RAB12,
TMC8, OR5M8, CRYL1, FAM168B, PIGA, IPO11, UBIAD1, OAF, STYX, STX2, FZR1, FMN1, GPC6, DNASE1L3, DPYSL2, ALG2, RIPOR1, ANKRD55, LCN6, CIMIP7, PPP5C, KCNN2, SLC9A1, ZNF208, MBL2,
TENT4A, SH3PXD2A, UBE2U, SPIB, MCCD1, WAPL, MACROD2, IRX3, PDX1, FAM217A, PRKAB2, HMGN4, SIAH1, SIT1, DENND4B, PCM1, FIGN, CYP3A43, AKAP17A, INSR, KIF11, CCT7, WFDC2, SOX5, SPCS2,
KIF27, FYN, AWAT2, LMBRD2, SECTM1, HCN4, MAP3K11, ZEB1, ATE1, INAFM1, EAF2, FOXA3, SPIN1, H2AC1, ANXA10, ATP23, ZNRF4, IGFL1, ACKR3, ETV3, FKBP8, IRF5, HOMER1, DRC4, PHF12,
CEP20, GAS7, MXD3, LIMS1, ZBTB40, MPPE1, GAS1, GPT2, INTS2, UNKL, GRIN2C, EIF2D, ERCC1, OSM, NYX, LAMP2, IL27RA, RINT1, CELA3A, CKAP2, RPAP2, ATP6V1B1, BTN2A2, ASCL3, ASF1A,
PABPC4L, HECTD2, SRRM3, PSD4, TRBV7-6, DCAF13, CEPT1, CENPK, HVCN1, UBXN11, ZNF519, ZNF514, WDR55, NPSR1, ATP6V0A4, JADE3, LDLRAD2, ZSWIM1, SMARCE1, MGLL, SPRR2D, UTP25, SAT1, MACC1, NRN1,
NHERF1, DHX29, TRIM13, LDLRAD4, NCF2, FNDC7, TSR3, PLEKHB2, OGFOD3, KPNA3, GNB5, UGT1A5, F11R, COL19A1, RNASE10, ADAMTS1, POLR2C, SLC25A29, LPAR5, TXLNA, HDAC7, ERLN, CLEC16A, MRPS2, ZBED8,
P2RY11, TM6SF1, IFT43, SS18L2, FRY, GOLGA7B, BMPR2, SIM1, STIMATE, PLCB4, PLAT, EGR1, SPATS1, ASB13, CD320, L3MBTL3, VPS26A, CCDC142, TINF2, PRR7, PTCHD1, GPR146, FOXL3, MEF2C, IDH2,
TCEAL3, MRPL33, SKAP1, LMNB1, COA7, OPCML, TP63, RBFOX2, PDIK1L, OSGIN2, PLVAP, PLRG1, EFCAB11, FANCF, CCL28, NAP1L6P, ULK4, WHRN, RMDN3, ACOT1, CDCA7L, PTBP1, NDUFB3, RBPMS2, BTG3,
SELENOO, KIF16B, TGFBRAP1, SLBP, MEA1, PHLDB2, RBMS2, NIPSNAP1, NDRG3, CDHR4, TARBP1, HPF1, ASCL2, PDS5A, GAD2, PCF11, MYOD1, HSD11B2, KHK, CMA1, GIMAP5, TMEM44, STIL, ANTKMT, CFI,
SLC39A1, DLG5, SOCS1, IL36B, GABBR1, ORC5, BDKRB2, ZFP82, RXFP3, HACD2, C1RL, PVRIG, SH3BGRL, MEF2B, ANKRD22, TRIM24, SEL1L2, DDIT4L, GSTA1, THSD8, CENPV, OR52E8, GNAI3, ANKRD30A, CREBL2,
CADM1, RAB38, HOXD10, ZNF24, CRIPAK, SERPINB9, TAS2R31, NUDT9, TIMM22, TPRG1L, MCOLN2, GPR50, ZNF837, ZNF211, XRN2, ASAP2, ZNF84, SPZ1, TAF5L, NDUFS1, TEX22, IL7, RPS10, EMC8, POM121L2,
REP15, TTC28, UNC119B, KRT81, SCN8A, USP4, IGHD6-19, BFSP1, STAC, ASF1B, BCL3, FGF23, GLI1, MCF2L2, NF2, WWP1, SHCBP1L, COL15A1, GZMK, PDXP, PCDH15, CCK, SP5, IREB2, CHAT,
CIAO3, CDH3, HNRNPH3, CTTNBP2NL, IFNGR1, AGO2, SERPINI2, MOV10, CRIPT, SPAAR, GRIK1, SHLD3, SH3BP5, CD1C, SNX2, UPB1, RSAD1, PLS1, RAC1, PREX2, GGTLC1, ABHD14B, REPS2, BTG2, BRCA1,
LY86, TMEM64, NNT, C2orf76, OR4D6, EPRS1, MCIDAS, RASSF10, ATL1, CAPN2, HTR4, PSMB2, ATP2A1, PPP6R3, ZNF181, TRAJ10, STAU2, PRKAA2, TGM3, ZNF219, UBASH3A, IL12B, EFHC2, CCDC196, CCL4,
GBA2, DMKN, CENPO, TBXAS1, SH2B3, TIMELESS, KCND3, ANKDD1A, LGI1, LINGO1, GEN1, OSGIN1, ZBTB6, SLC35D3, SULT1B1, PLD2, HUNK, MISP3, ZNF286A, BCAS1, PSMB10, EHBP1L1, PLEKHO2, RALGAPA2, KRTAP4-6,
FOXK1, HERPUD2, PPP1R13B, FDX1, CFAP44, RB1CC1, WNT3A, MTBP, BRD3, SLC52A3, CCDC66, PROZ, SPACA3, MT-CO2, VANGL1, NOTCH4, AFMID, IL1RAP, IGKV3D-20, STRIP1, NDE1, SLC27A6, CYP2C18, MRPS18A, IBSP,
GOLGA8A, CLSTN2, APEX2, ZNF248, ROPN1, APOF, LMNB2, PDYN, MED23, SPG7, UBXN4, KCNQ4, GPANK1, NUP42, TMTC3, PVALB, SIRPG, CDK17, CPLX1, RBM20, IGLV4-69, HILPDA, CTF1, CCDC63, RLIM,
METTL15, FZD9, IL4, MAN1B1, ALKBH4, LCN8, SSC5D, CNOT4, COL26A1, HDGFL3, EPOR, LPCAT1, TOP1MT, FBXO15, ZMAT4, MAIP1, GTF3A, GML, IGDCC3, GK2, SUFU, ZNF28, KIAA1328, ZBTB32, DHRS7,
ZDHHC8, UGGT2, PKD2, OR4K15, NFKBIL1, PAK6, KRTAP10-5, CFAP20DC, CFAP92, ZNF669, RAB18, SIN3B, CXCR2, TERB2, SLC1A3, LTAP1, YEATS2, NAALADL2, KIAA0040, GNPNAT1, NMI, DGKA, PXN, TCHHL1, BAG5,
NEDD8, NHLH2, FZD3, CASC3, HMGXB3, RANBP2, KRTAP5-5, ZNF878, ARMCX6, COL8A1, EZHIP, PEPD, KHDC1, BKGD, OR6J1, LPCAT3, ABLIM2, ADISSP, LGSN, ARB2A, GPSM2, PLA2G2C, SLC9A3, APOL3, CFAP95,
SPRY3, TMEM178B, SHROOM4, CCDC177, CCDC85C, NDUFA10, TLR2, MAT1A, PROK2, SLC39A10, C10orf105, WDR45B, CES2, HIBADH, TMEM52, LRRC46, NFATC1, KYAT3, CLSTN3, UBE2R2, GALNT2, ROPN1L, HRG, C1orf53, PROP1,
CAPG, DPP7, ASTL, POPDC1, IFIT1B, TWNK, NOX3, SEC63, PJA2, TMEM270, GRID2, OPN4, BSX, TAS2R60, ZNF713, RAB40C, RABGAP1, EFNB2, SGSM3, C3orf22, TRBV23-1, MYO3B, SPATS2L, CYP4Z1, PRAMEF11,
WBP1L, SP4, IGHD1-1, APPL1, RAB42, HLA-C, COX17, MEX3B, STRN, ATXN3, TRHDE, GNE, TTLL5, BTNL9, TMEM196, CALHM6, IGF2BP2, NSD3, FTSJ3, POLE4, AHCYL1, FOXO3, PRDX4, RAI14, DUSP14,
DCDC2, TTC21B, SH3BGR, DNAJB13, JPT2, WIF1, ARPC1B, PRAC2, SAA2-SAA4, GLRX, GABRA1, DYNC2I2, LRRC53, ZNF575, GPS1, TBX5, TOE1, C2CD3, DOCK8, ZKSCAN7, SLC50A1, C1QTNF4, PSMA7, MIA3, GTF2F2,
CAB39L, FAM177A1, TAS2R39, HDDC3, RPL15, SEPSECS, AASS, MRC1, MMP19, IL2, OC90, MYG1, ZNF786, C20orf202, RIMS4, KCNJ9, PCMTD2, TMEM87B, PHKG2, H2AZ1, TRIM54, DDX27, SLC41A3, GOLGA1, INSL3,
BTBD9, PRR13, UQCRH, IMPDH2, LAMP3, WDR12, ZNF569, SMARCB1, CSAD, ST20, C3orf62, AAGAB, CTSV, SOX21, OR4D5, ARNT2, ZNF182, NQO2, GFPT1, SPDEF, POU3F1, ATP6V1C2, KBTBD11, BRD2, ARMH2,
TNXB, SLC4A5, TMEM184A, SMIM29, DEFA4, TMEM120B, UBXN1, SLC25A11, ITSN1, MFAP3L, NPBWR2, CNOT6L, ISOC2, NARS2, MAST1, GNG4, OR5H1, NSA2, VPS18, ATXN7L1, AVPR2, RBM23, PEF1, POLR1A, POLE3,
AMER2, TEKT1, MXRA5, CHCHD7, HS3ST6, TRIM34, NNMT, PPP1R1C, HTATIP2, FMR1NB, ODF1, CCL2, FOXI3, ADORA3, NDUFB7, CFAP77, SLC2A14, TRMT11, PLEKHG3, TRGV10, HYAL2, OTOP1, CCNF, ARHGAP31, KIF3B,
RTL9, WDR46, MRGPRX2, ZW10, NCR1, FOSL2, WWC1, SLC22A17, REC8, PHF13, CCDC51, NDUFB10, TRIM63, TCFL5, CALM2, EXTL1, TSEN2, HEPACAM, CA9, PLA2G4E, UGT1A6, RTN4IP1, GSTM4, COPB2, TOP1,
FOXL2NB, USP3, DLGAP4, RO60, CPA2, CHST5, TSLIG1, SENP6, INMT-MINDY4, NAGK, TRMT10A, AMPD3, SPATA4, CNOT8, ATG16L2, BHMT2, ATL2, NEB, GK, CCDC179, TXNRD1, SLC5A11, DIPK2B, EPHX1, ORMDL2,
LMO3, TECR, IRAK2, DNAAF4, PPA2, ZSWIM9, PTCD2, TMPRSS4, NOSIP, UBL3, FGFBP3, HYPK, ZNF646, C9orf153, MEP1A, ADAT2, RAET1G, SKP2, NCAM2, ISM2, MAF, SLC2A11, SLC18A1, LAMA3, NAPEPLD,
CYP2F1, MYO1D, CCDC190, ZNF382, KRT26, GFI1, TEX52, PXT1, FANCI, CCR10, IPO8, CD163L1, PRTG, RABL2B, ELMOD2, COX15, DCSTAMP, SCN11A, SMIM8, GPR157, CSGALNACT1, RND1, H3C15, PLA2G7, TRIM22,
ALB, FOXRED1, SPATA31J1, PIN4, SLC23A1, CBR4, UBFD1, IGLV2-18, MAGEB17, MAPKAPK3, ADM, TNK2, PCOLCE2, SMG8, TMLHE, BEST1, CD200R1L, PLA2G5, MKLN1, HLA-DMB, MTMR9, MCTP2, NOP16, USB1, OR51G1,
SUN5, FAM227A, NPHS1, PNLIPRP2, PRKAA1, MEFV, SPACA7, CA4, GLIPR1L2, BAX, KLF18, SPHK1, ERICH3, POMZP3, CATSPERQ, RRP8, MAGEA4, NSUN2, CDCA2, MTCP1, P2RX7, TRAV1-2, CCL19, PGBD1, CSMD1,
SREK1IP1, JPH2, AKR1E2, DHRS13, SMIM32, P3R3URF-PIK3R3, ACAP1, UMODL1, ADGRF1, HLA-DPB1, SPEG, LAMA5, SCYL1, DDX28, ATP6V1G2-DDX39B, ECE2, OR4E1, GATB, SAT2, SNAP29, NYAP1, SNX3, PIP4K2A, GDPD2, OTOS,
EFHD1, CAPN8, OCEL1, CALCR, EMC7, U2AF1L4, SHISAL2B, ICA1, TEX44, CYP26B1, MACROH2A1, ZBED3, ANKLE1, NIT2, IQCF1, EPS15, FIGNL2, DEGS1, SYTL4, ERI2, PAGE5, PCSK6, MINAR1, CMC1, LRFN1,
TTC14, ZNF541, E4F1, KRTAP5-10, KRTAP4-3, HHLA2, TNFRSF14, HINT2, FGF8, CCL11, PPRC1, PIGG, ACSF3, KCTD20, IFT27, RAB6D, NELL2, CPNE9, HNRNPU, DNER, ESR1, ZMYM2, COG5, SHC2, LSR,
SLC35H1, SCN7A, TOMM20, EVA1B, ANGPT2, METTL2B, PRUNE2, RPL28, ERMAP, ZNF709, NAB1, TH, CCP110, UCMA, GPR65, RIPK2, GALNT1, PPL, NRIP1, MAMSTR, LIPA, CNTN2, FAM184B, NUP98, GSN,
CD46, BEST3, PDZD4, GPR12, PARD3, FAM169A, FBXO38, TMEM163, FBLN2, ZNF486, BOD1L2, ELMO2, TRAPPC5, JAZF1, OR10AD1, WHR1, BTG4, EFHD2, SNX22, PITPNM1, RAB23, CCDC184, C20orf173, MN1, ALDH2,
TRBV10-2, ZNF609, SALL3, ELOB, MT1F, NEDD8-MDP1, MRPS27, CAMK2N2, TMEM37, APBA1, B4GALNT3, WNT2, GLP2R, CCHCR1, MCUB, IRX1, COX6C, MMUT, ZNFX1, ST6GALNAC4, LENG1, SYS1-DBNDD2, ARV1, DNHD1, ADGRG6,
ATF3, ZNF302, IRF3, ARL5B, S100A4, SH3BP2, PRSS3, IL9, CCSER2, OR1B1, MSL3, SLC25A4, RLF, MRPL11, DENND4C, SSX2IP, MGMT, RAB11FIP4, ZCCHC13, ATP5F1E, LGR6, RBMX, DUS4L, ALKBH5, PCYT1A,
IGHV3-33, TRPA1, SLC1A7, CDC42EP2, TRAJ44, C1QB, KRTAP10-12, VAV1, CNNM4, AKAP13, ABCA4, SCG5, VSIG10, RASGEF1A, PAX2, DCBLD1, NEURL1, ADAM32, WDR47, CDX1, CGA, HOXB4, FGL1, ZRSR2P1, DDN,
RETREG3, FNBP4, PROC, LRRN3, DCUN1D1, TREX1, SND1, BLOC1S1, SGCZ, SLC45A4, REPS1, RNF43, RNF111, ISY1, NFIC, RUNX3, CNGB1, TTC9B, PIGX, CRHR1, SYT15, GBP1, KNSTRN, CCNL1, LYRM1,
EIF4A2, PRDM8, C3orf70, C1QTNF5, CSTF2, C5orf52, TOP2A, CXXC1, FNBP1, PEDS1, IVL, MLH3, ATMIN, LSM1, SUDS3, GJB3, GET4, TNFSF13, MAPRE2, AMY2B, LAIR2, BROX, ABCC1, GRN, DMPK,
DNAJC30, ASAH2, MAP6D1, BEST4, ZNF462, H2AC14, GABBR2, MS4A18, TSPAN15, ZNF529, HNRNPM, ABCB8, TTC39A, ZIC2, FGGY, IGHJ5, RACGAP1, GCNT3, CNIH3, NSD1, TMEM39B, PYGB, C8orf76, FAM161A, FBXO47,
FAIM2, SLC10A1, EXOSC7, NLRP14, COL21A1, SLC4A1, ZNF763, KRT6B, ABCC5, TENT2, OPN1SW, LSM2, FLYWCH1, BPIFB6, MUS81, NEIL3, POLH, MACROH2A2, C2orf78, PSMD14, IER5, PURB, CEP70, OPN5, HPCAL1,
RGPD8, RIOK2, EOLA2, PCBP1, LY6G5C, FAM187A, NCF1, GPR142, PCBP3, NKX2-6, SLC18A2, TMEM178A, ANGPT1, SP140, CYTH4, MEGF8, SMURF2, IGSF6, KLB, TCF21, SMIM15, MMP12, AP2A1, CIROP, LAMB4,
APOBEC3G, KLK4, ZC3HAV1, DNAH6, FBXL13, GABRG2, GRHPR, TMEM144, CHURC1, RAB13, TBP, ZNF787, NCOA1, RABGGTB, SPINK7, PLK3, GJA1, GTF2H5, SLC27A3, MFSD2B, RAPGEF4, PUM3, TRIM39, CCDC39, C1orf105,
KCNV2, CHST9, DNAJB12, MIOS, KRTAP10-11, G6PC1, IGSF23, PDGFRB, RAP1GDS1, KDM4B, SLC5A4, CLDN15, SPPL2B, SATB1, DAOA, RAB39A, CLEC2B, BCAT2, ARHGAP24, ARGFX, MRPS15, IL20, INSRR, OOEP, TRMT61B,
NRL, CCL23, GTF2E2, OSBPL7, GNAL, SLC25A2, TCAF1, CPTP, BATF3, TXN, SMCO1, GCAT, TUBA4A, CRYBB1, C12orf57, ZNF703, RP1, H1-8, NAIF1, B3GALT6, DUSP9, PPFIBP1, NDFIP2, AMFR, RNF122,
S100A2, PHYKPL, NHSL1, AGMO, LYG2, ZHX2, HELZ, MRPL38, SIGLEC6, PTEN, ZCWPW2, BICC1, DSN1, PDLIM4, NCBP3, DSCC1, LHX6, LGALS14, PRICKLE3, IFNA6, RGL1, KRT15, TLN2, SRSF10, TMPRSS13,
DDO, LRSAM1, PDHA1, NOLC1, PDIA4, AKTIP, TBC1D30, CYP4A11, DKK2, CHST7, BCL2, TCL1B, PKNOX2, CIAPIN1, CBX6, ARHGAP35, TRBC1, MISO1, VCPKMT, TMEM244, TMC1, MKRN1, TSPAN9, MGARP, ZNF846,
MRC2, DRAM2, GABRA6, EOGT, ANKRD26, TMEM74, SIRT1, SPON2, NFKBIB, PATZ1, TSKS, CLDN7, VDAC2, TRAJ23, OR10K1, ZNF597, USP28, GLIPR2, BHLHA15, ATG4B, PLEKHM3, TXNRD2, LALBA, SEPTIN1, FCAR,
LRRC32, PRSS2, EXOC5, ENTREP2, TCOF1, MYO1F, HLA-A, NPIPA5, RXFP2, ERI3, NFE2L2, TMEM108, INPP5E, ZBTB43, RYR3, PEX5, ZNF727, OR51B5, RASGRP1, TRBV2, ANKH, R3HCC1, TTBK1, MAMLD1, CAMSAP1,
ZNF420, LYPD3, WNT5B, DPP6, CAPN11, TRBJ2-4, IGLV3-27, MDN1, OR5A2, KLHL31, FOXO6, SPAM1, CATSPERB, CD177, DAAM2, CENPE, PHF5A, TAF4, ADGRG7, ELF5, DMBX1, PPP1R9A, MAB21L4, TSSK6, MMS19,
SMOC2, ASTE1, FKBP4, C4orf17, MYPN, EFCAB9, HMX2, MOB1B, ADHFE1, HMGB1, PAPSS2, IGHV3-64, EHHADH, RTBDN, TNFRSF6B, EMC2, TCEAL4, GLDC, ZKSCAN5, KRTAP4-8, ARHGEF4, ARL15, NAALAD2, SLAMF1, KCNJ1,
ABCD2, PARL, COP1, LIPH, PSG3, ZNF689, PABPC5, TCEAL1, PDCD2, CXorf38, POU1F1, PRKCQ, CYP46A1, CLEC3A, C10orf71, CEP97, CREB1, PLAA, KIFC3, VWCE, TACO1, PRICKLE2, EXOSC2, TNKS, PCLO,
KCNN3, YEATS4, KIF20B, ANKRD1, NOXRED1, GALR3
